Organism: Homo sapiens
Source: Human Phenotype Ontology gene annotations

Genes with this phenotype in their diseases (46):
- ARID2 (AT-rich interaction domain 2): Coffin-Siris syndrome 6 (OMIM:617808, 1/1)
- ATP1A2 (ATPase Na+/K+ transporting subunit alpha 2): Alternating hemiplegia of childhood (ORPHA:2131, occasional)
- ATP1A3 (ATPase Na+/K+ transporting subunit alpha 3): Alternating hemiplegia of childhood (ORPHA:2131, occasional)
- B3GLCT (beta 3-glucosyltransferase): Peters plus syndrome (OMIM:261540, 48/49); Peters plus syndrome (ORPHA:709, very frequent)
- CACNA1A (calcium voltage-gated channel subunit alpha1 A): Alternating hemiplegia of childhood (ORPHA:2131, occasional)
- CAMSAP1 (calmodulin regulated spectrin associated protein 1): cortical dysplasia, complex, with other brain malformations 12 (OMIM:620316, 6/7)
- CHD8 (chromodomain helicase DNA binding protein 8): 14q11.2 microduplication syndrome (ORPHA:261229, occasional)
- CLCN3 (Cl-/H+ antiporter 3): neurodevelopmental disorder with hypotonia and brain abnormalities (OMIM:619512, 1/9)
- DLK1 (delta like non-canonical Notch ligand 1): Kagami-Ogata syndrome due to maternal 14q32.2 microdeletion (ORPHA:254528, occasional)
- DNMT3A (DNA methyltransferase 3 alpha): Tatton-Brown-Rahman overgrowth syndrome (OMIM:615879, 1/1)
- EXOC2 (exocyst complex component 2): neurodevelopmental disorder with dysmorphic facies and cerebellar hypoplasia (OMIM:619306, 1/3)
- GPC4 (glypican 4): Keipert syndrome (OMIM:301026); Keipert syndrome (ORPHA:2662, frequent)
- H3-3A (H3.3 histone A): Bryant-Li-Bhoj neurodevelopmental syndrome 1 (OMIM:619720, 3/33)
- HNRNPK (heterogeneous nuclear ribonucleoprotein K): Neurodevelopmental disorder-craniofacial dysmorphism-cardiac defect-skeletal anomalies syndrome due to a point mutation (ORPHA:453504, occasional); Neurodevelopmental disorder-craniofacial dysmorphism-cardiac defect-skeletal anomalies syndrome due to 9q21.3 microdeletion (ORPHA:352665, occasional)
- HNRNPU (heterogeneous nuclear ribonucleoprotein U): 1q44 microdeletion syndrome (ORPHA:238769, very frequent)
- JARID2 (jumonji and AT-rich interaction domain containing 2): developmental delay with variable intellectual disability and dysmorphic facies (OMIM:620098, 2/16)
- KDM2B (lysine demethylase 2B): neurodevelopmental disorder with congenital cardiac defects and variable renal and ocular abnormalities (OMIM:621474, 2/9)
- KIF7 (kinesin family member 7): acrocallosal syndrome (OMIM:200990, 3/59)
- KMT2A (lysine methyltransferase 2A): Wiedemann-Steiner syndrome (OMIM:605130, 6/11)
- MED25 (mediator complex subunit 25): Basel-Vanagaite-Smirin-Yosef syndrome (ORPHA:464738, frequent)
- MED27 (mediator complex subunit 27): neurodevelopmental disorder with spasticity, cataracts, and cerebellar hypoplasia (OMIM:619286, 1/14)
- MEG3 (maternally expressed 3): Kagami-Ogata syndrome due to maternal 14q32.2 microdeletion (ORPHA:254528, occasional)
- MT-TL2 (mitochondrially encoded tRNA leucine 2 (CUN)): Alternating hemiplegia of childhood (ORPHA:2131, occasional)
- MYT1L (myelin transcription factor 1 like): MYT1L-related developmental delay-intellectual disability-obesity syndrome (ORPHA:647799, frequent)
- NRCAM (neuronal cell adhesion molecule): neurodevelopmental disorder with neuromuscular and skeletal abnormalities (OMIM:619833, 1/8)
- NXN (nucleoredoxin): Autosomal recessive Robinow syndrome (ORPHA:1507, occasional)
- PIGT (phosphatidylinositol glycan anchor biosynthesis class T): Intellectual disability-seizures-hypophosphatasia-ophthalmic-skeletal anomalies syndrome (ORPHA:369837, occasional)
- POGZ (pogo transposable element derived with ZNF domain): intellectual disability-microcephaly-strabismus-behavioral abnormalities syndrome (OMIM:616364, 16/20)
- RALA (RAS like proto-oncogene A): Hiatt-Neu-Cooper neurodevelopmental syndrome (OMIM:619311)
- RHOBTB2 (Rho related BTB domain containing 2): Alternating hemiplegia of childhood (ORPHA:2131, occasional)
- RNU5B-1 (RNA, U5B small nuclear 1): neurodevelopmental disorder with seizures and joint laxity (OMIM:621302, 1/1)
- ROR2 (ROR family WNT receptor 2): Autosomal recessive Robinow syndrome (ORPHA:1507, occasional)
- RTL1 (retrotransposon Gag like 1): Kagami-Ogata syndrome due to maternal 14q32.2 microdeletion (ORPHA:254528, occasional)
- SCN2A (sodium voltage-gated channel alpha subunit 2): Alternating hemiplegia of childhood (ORPHA:2131, occasional)
- SLC1A3 (solute carrier family 1 member 3): Alternating hemiplegia of childhood (ORPHA:2131, occasional)
- SLC2A1 (solute carrier family 2 member 1): Alternating hemiplegia of childhood (ORPHA:2131, occasional)
- SLC35A2 (solute carrier family 35 member A2): SLC35A2-congenital disorder of glycosylation (OMIM:300896, 2/3)
- SMARCA2 (SWI/SNF related BAF chromatin remodeling complex subunit ATPase 2): blepharophimosis-impaired intellectual development syndrome (OMIM:619293, 8/14)
- SNIP1 (Smad nuclear interacting protein 1): psychomotor retardation, epilepsy, and craniofacial dysmorphism (OMIM:614501, 35/35)
- SOX4 (SRY-box transcription factor 4): Coffin-Siris syndrome 10 (OMIM:618506, 4/4)
- SUPT16H (SPT16 homolog, facilitates chromatin remodeling subunit): 14q11.2 microduplication syndrome (ORPHA:261229, occasional); neurodevelopmental disorder with dysmorphic facies and thin corpus callosum (OMIM:619480, 1/5)
- TBCK (TBC1 domain containing kinase): hypotonia, infantile, with psychomotor retardation and characteristic facies 3 (OMIM:616900, 6/7)
- TMEM94 (transmembrane protein 94): intellectual developmental disorder with cardiac defects and dysmorphic facies (OMIM:618316, 2/10)
- TRIP12 (thyroid hormone receptor interactor 12): Clark-Baraitser syndrome (OMIM:617752, 4/16)
- ZMIZ1 (zinc finger MIZ-type containing 1): neurodevelopmental disorder with dysmorphic facies and distal skeletal anomalies (OMIM:618659)
- ZNF462 (zinc finger protein 462): Weiss-Kruszka Syndrome (ORPHA:502430, frequent); Weiss-Kruszka syndrome (OMIM:618619, 13/24)

Phenotype: Exaggerated cupid's bow
More pronounced paramedian peaks and median notch of the Cupid's bow.
Identifier: HP:0002263
Synonyms: Cupid bow upper lip; Cupid's bow, accentuated; Cupid-bow shaped upper lip; Prominent cupid-bow of upper lip
Parent terms: is a Abnormality of upper lip vermillion
